# Abacavir ADME

Organism: Rattus norvegicus
Source: Reactome, Enrichment Map gene sets
Note: members projected from human orthologs

Genes (5):
- Adh1c (alcohol dehydrogenase 1C (class I), gamma polypeptide)
- Nt5c2 (5'-nucleotidase, cytosolic II)
- Slc22a1 (solute carrier family 22 member 1)
- Slc22a2 (solute carrier family 22 member 2)
- Slc22a3 (solute carrier family 22 member 3)

Identifier: 10186141
